osteoblast proliferation
Homo sapiens, miEAA, miRPathDB GO Biological process mature

microRNAs (7):
- hsa-miR-630
- hsa-miR-27a-5p
- hsa-miR-429
- hsa-miR-199a-5p
- hsa-miR-200c-3p
- hsa-miR-206
- hsa-miR-200b-3p
